Streptomyces lavendulae: curated Gene Ontology annotations
Source: UniProt-GOA
Evidence codes: EXP inferred from experiment; IDA direct assay; IMP mutant phenotype

antibiotic biosynthetic process (biological process, GO:0017000)
- dcsA (Putative N(omega)-hydroxy-L-arginine synthase DcsA): involved in, IMP PMID:22547619
- dcsD (O-ureido-L-serine synthase): involved in, IMP PMID:20086163
- dcsG (Cycloserine biosynthesis protein DcsG): involved in, IMP PMID:23529730

quinone biosynthetic process (biological process, GO:1901663)
- mmcR (Mitomycin biosynthesis 6-O-methyltransferase): involved in, IDA PMID:17461583

L-serine O-acetyltransferase activity (molecular function, GO:0009001)
- dcsE (L-serine/homoserine O-acetyltransferase): enables, IDA PMID:20086163

O-methyltransferase activity (molecular function, GO:0008171)
- mmcR: enables, IDA PMID:17461583

cyclo-ligase activity (molecular function, GO:0016882)
- dcsG: enables, IDA PMID:23529730

cysteine synthase activity (molecular function, GO:0004124)
- dcsD: enables, IDA PMID:23529730; enables, EXP PMID:26207937

heme binding (molecular function, GO:0020037)
- dcsA: enables, IDA PMID:22547619

homoserine O-acetyltransferase activity (molecular function, GO:0004414)
- dcsE: enables, IDA PMID:20086163

hydrolase activity, acting on carbon-nitrogen (but not peptide) bonds, in linear amidines (molecular function, GO:0016813)
- dcsB (N(omega)-hydroxy-L-arginine amidinohydrolase): enables, IDA PMID:22547619

methyltransferase activity (molecular function, GO:0008168)
- mmcR: enables, IDA PMID:17461583

racemase and epimerase activity, acting on amino acids and derivatives (molecular function, GO:0016855)
- dcsC (O-ureido-serine racemase): enables, IDA PMID:22307920
